Therapeutic Target Database, patented-recorded target

Drugs by highest clinical status
Patented: 1-Benzyl-3-bromo-1H-pyrrole-2,5-dione (inhibitor); 1-Benzyl-3-p-tolyl-1H-pyrrole-2,5-dione (inhibitor)
Investigative: thiadiazolidinone (TDZD) deriv. 6 (inhibitor); CCG-50014 (inhibitor); RGS4 inhibitor 13 (inhibitor)

Function: Regulates G protein-coupled receptor signaling cascades, including signaling via muscarinic acetylcholine receptor CHRM2 and dopamine receptor DRD2 (By similarity). Inhibits signal transduction by increasing the GTPase activity of G protein alpha subunits, thereby driving them into their inactive GDP-bound form. Modulates the activity of potassium channels that are activated in response to DRD2 and CHRM2 signaling (By similarity).
Synonyms: RGS8
Gene: RGS8
Target: Regulator of G-protein signaling 8 (RGS8)
